Trigeminal Neuralgia
Homo sapiens, Harmonizome dataset DisGeNET Gene-Disease Associations

OMIM mapping confirmed by DO. [LS]. (Human Disease Ontology, DOID_12098)

Link: https://www.disgenet.org/browser/0/1/0/C0040997
Set type: disease
Association: gene-disease associations curated from genetic association studies
Measurement: genetic association by data aggregation from genome-wide association and other genetic association studies

Genes (98):
- BMP2 (bone morphogenetic protein 2)
- CALCA (calcitonin related polypeptide alpha)
- GRIN1 (glutamate ionotropic receptor NMDA type subunit 1)
- TENM3 (teneurin transmembrane protein 3)
- PANX1 (pannexin 1)
- MAPK14 (mitogen-activated protein kinase 14)
- CALM3 (calmodulin 3)
- TRPV4 (transient receptor potential cation channel subfamily V member 4)
- MAPK9 (mitogen-activated protein kinase 9)
- CDK5R1 (cyclin dependent kinase 5 regulatory subunit 1)
- TIMP3 (TIMP metallopeptidase inhibitor 3)
- IL6 (interleukin 6)
- ANTXR2 (ANTXR cell adhesion molecule 2)
- TRPM3 (transient receptor potential cation channel subfamily M member 3)
- TYR (tyrosinase)
- AIF1 (allograft inflammatory factor 1)
- POLDIP2 (DNA polymerase delta interacting protein 2)
- KRT14 (keratin 14)
- CTAG1B (cancer/testis antigen 1B)
- DDX3X (DEAD-box helicase 3 X-linked)
- ACLY (ATP citrate lyase)
- CD24 (CD24 molecule)
- CTNNB1 (catenin beta 1)
- PPP1R2C (PPP1R2 family member C)
- SMARCB1 (SWI/SNF related BAF chromatin remodeling complex subunit B1)
- MAPK1 (mitogen-activated protein kinase 1)
- P2RX3 (purinergic receptor P2X 3)
- CRK (CRK proto-oncogene, adaptor protein)
- NF2 (NF2, moesin-ezrin-radixin like (MERLIN) tumor suppressor)
- TG (thyroglobulin)
- MAPK8 (mitogen-activated protein kinase 8)
- CAD (carbamoyl-phosphate synthetase 2, aspartate transcarbamylase, and dihydroorotase)
- BRCA1 (BRCA1 DNA repair associated)
- TP53 (tumor protein p53)
- BDNF (brain derived neurotrophic factor)
- CALM2 (calmodulin 2)
- P2RX7 (purinergic receptor P2X 7)
- PRIMA1 (proline rich membrane anchor 1)
- GFAP (glial fibrillary acidic protein)
- ESR1 (estrogen receptor 1)
- CPE (carboxypeptidase E)
- CASP8AP2 (caspase 8 associated protein 2)
- IL1B (interleukin 1 beta)
- PDGFB (platelet derived growth factor subunit B)
- PPARGC1A (PPARG coactivator 1 alpha)
- ORM2 (orosomucoid 2)
- MAPK3 (mitogen-activated protein kinase 3)
- MMP9 (matrix metallopeptidase 9)
- STAT3 (signal transducer and activator of transcription 3)
- RNF19A (ring finger protein 19A, RBR E3 ubiquitin protein ligase)
- JAK2 (Janus kinase 2)
- PRKCG (protein kinase C gamma)
- MYC (MYC proto-oncogene, bHLH transcription factor)
- TSPO (translocator protein)
- MVD (mevalonate diphosphate decarboxylase)
- SERPINE1 (serpin family E member 1)
- GPN3 (GPN-loop GTPase 3)
- HLA-B (major histocompatibility complex, class I, B)
- DHCR24 (24-dehydrocholesterol reductase)
- SMS (spermine synthase)
- AZIN2 (antizyme inhibitor 2)
- SLC6A4 (solute carrier family 6 member 4)
- TAFAZZIN (tafazzin, phospholipid-lysophospholipid transacylase)
- PIM1 (Pim-1 proto-oncogene, serine/threonine kinase)
- ALB (albumin)
- TNF (tumor necrosis factor)
- AR (androgen receptor)
- AFP (alpha fetoprotein)
- GRAP2 (GRB2 related adaptor protein 2)
- FEV (FEV transcription factor, ETS family member)
- MUC1 (mucin 1, cell surface associated)
- SUFU (SUFU negative regulator of hedgehog signaling)
- EGFR (epidermal growth factor receptor)
- PRNP (prion protein (Kanno blood group))
- NME1 (NME/NM23 nucleoside diphosphate kinase 1)
- CDK5 (cyclin dependent kinase 5)
- CALM1 (calmodulin 1)
- TNFSF10 (TNF superfamily member 10)
- GADL1 (GAD like acidic amino acid decarboxylase 1)
- AIMP2 (aminoacyl tRNA synthetase complex interacting multifunctional protein 2)
- VGLL1 (vestigial like family member 1)
- CHRM3 (cholinergic receptor muscarinic 3)
- LBP (lipopolysaccharide binding protein)
- CRLF1 (cytokine receptor like factor 1)
- AHSA1 (activator of HSP90 ATPase activity 1)
- CTAG1A (cancer/testis antigen 1A)
- ERBB2 (erb-b2 receptor tyrosine kinase 2)
- NGFR (nerve growth factor receptor)
- CD274 (CD274 molecule)
- FGF2 (fibroblast growth factor 2)
- FOS (Fos proto-oncogene, AP-1 transcription factor subunit)
- JAG1 (jagged canonical Notch ligand 1)
- KRIT1 (KRIT1 ankyrin repeat containing)
- CAMKMT (calmodulin-lysine N-methyltransferase)
- TP53BP1 (tumor protein p53 binding protein 1)
- CYP3A4 (cytochrome P450 family 3 subfamily A member 4)
- CALR (calreticulin)
- PARP1 (poly(ADP-ribose) polymerase 1)
